Organism: Homo sapiens
Source: KEA3, GTEx.coexp library
Content: genes co-expressed with the kinase across GTEx samples

Co-expressed genes (300):
ABI3, ACAP1, ADAM8, ADCY7, ADGRE2, ADGRE5, ADGRG3, AGO2, AIM2, AKNA, ANKRD44, ANXA2R, AOAH, APBB1IP, APOBEC3D, APOBEC3G, APOBR, ARHGAP15, ARHGAP25, ARHGAP30, ARHGAP4, ARHGAP45, ARHGAP9, ARHGDIB, ARID3A,
ARID3B, ARL11, ARPC1B, ARPC5, ARRB2, BACC1, BATF, BAX, BCL2A1, BIN2, BST1, BTK, C16orf54, C19orf38, C5AR2, CARD11, CARD16, CARD8-AS1, CASP1, CASP4, CASP8, CD2, CD244, CD300A, CD300LF,
CD37, CD3D, CD3G, CD52, CD53, CD86, CD96, CDC42SE1, CEACAM21, CEACAM3, CERKL, CGAS, CKLF, CLEC4A, CORO1A, COTL1, CR1, CRLF3, CSK, CXorf38, CYB5R4, CYBA, CYBB, CYBC1, CYTH4,
CYTIP, DEF6, DENND1C, DLEU2, DOCK2, DOK1, DOK2, DOK3, ELF4, ERI1, EVI2B, FERMT3, FGD3, FGR, FMNL1, FYB1, GABPB1, GAPT, GFI1, GIMAP2, GLA, GMFG, GMIP, GNGT2, GPR132,
GPR141, GPR171, GPR65, GPSM3, GRAP2, GRK6, H2AC11, H2BC4, HAUS8, HBA2, HBB, HCLS1, HCST, HELB, HLA-B, HSH2D, HTRA2, ICAM3, ICOS, IFNAR2, IGFLR1, IKZF1, IL10RB, IL12RB1, IL24,
IL27RA, IL2RG, INPP5D, IRF2, ISG20, ITGAL, ITGAM, ITGAX, ITGB2, ITGB2-AS1, JAK3, KCNA3, KLHL6, LAPTM5, LAT2, LCK, LCP1, LCP2, LILRA6, LILRB2, LILRB3, LIMD2, LINC00426, LINC00528, LINC01841,
LITAF, LMNB1, LRRC25, LSP1, LST1, LY86, LY9, LY96, LYN, MAP4K1, MCTP2, MEFV, MFNG, MICB, MIR3667HG, MOB3A, MSL3, MX2, MYD88, MYO1F, MYO1G, NCF1, NCF1B, NCF1C, NCF2,
NCF4, NCKAP1L, NCR1, NLRC3, NMI, NOP10, NSUN3, NUTM2B-AS1, OSCAR, P2RY8, PADI4, PARVG, PATL2, PCED1B-AS1, PDE6G, PELATON, PGS1, PIK3AP1, PIK3CD, PIK3CG, PIK3R5, PLEK, POLR1H, PPCDC, PPP1R18,
PSMB8-AS1, PSMB9, PSTPIP1, PTPN22, PTPN6, PTPN7, PTPRC, PTPRCAP, PYHIN1, RAB8A, RAB8B, RAC2, RASAL3, RBM15, RELT, RGL4, RGS19, RHOF, RHOG, RHOH, RILPL2, RIN3, RINL, RIPOR2, RIT1,
RMC1, RNASET2, RNF113A, RNF149, RNF166, RP2, RPS6KA1, RUBCNL, SAMSN1, SASH3, SCLT1, SCML4, SHISAL2A, SIGLEC14, SIGLEC7, SIPA1, SIRPB1, SIRPG, SIT1, SKAP1, SLAMF6, SLC15A4, SLC16A3, SLFN12L, SNAP23,
SNX20, SOWAHD, SP110, SP140, SRGN, ST8SIA4, STK10, STK17B, STK4, SUSD1, SYTL3, TACC3, TAGAP, TASL, TBC1D10C, TBXAS1, TGFB1, THEMIS2, TIGIT, TLR1, TLR6, TMEM71, TNFRSF9, TNFSF13B, TNFSF8,
TPK1, TRAF3IP3, TRAT1, TREM1, TRIM21, TRIM25, TRPV2, TXK, UBALD2, UBASH3A, UNC13D, USB1, USP15, VASP, VAV1, VTI1A, WAS, WIPF1, ZBP1, ZC3HAV1, ZDHHC18, ZNF101, ZNF267, ZNF394, ZNF586

Kinase: STK17A (serine/threonine kinase 17a)
